# SNIP1 (Smad nuclear interacting protein 1)

Organism: Homo sapiens
Source: GTRD 20.06
Method: at least one ChIP-seq meta-cluster of the factor in the promoter, -1000 to +100 bp from the transcription start site

Bound genes (846):
CELF3 PCBP1-AS1 TRIM52 ZNF619 SSBP4 PTTG1IP ENSG00000255254 EGR2 ATG9A SLC39A9 MIR4665 HNRNPAB WNT11 SH2B1 CPD AIMP2 ZNF554 ZNF7 PTCH1 ZNF670-ZNF695 LOC105372430 FJX1 ACVR2A RAB40C KDM1A
NPC1 GCFC2 RNFT1-DT TXNDC9 SEC24A ENSG00000159712 ZNF251 HDLBP CHPF2 C14orf119 UBE2J2 SATB2 DET1 ETHE1 JAGN1 ENSG00000272617 ANKZF1 HCG15 APTX RAB11FIP1 REEP4 BRSK2 FOXO3 ENSG00000276302 SHKBP1
ENSG00000228616 YBX1 LARP1 DNAJB11 LRRC8B TIMM10 CFAP73 RNFT1 HNRNPD UCHL5 SDR42E1 KIF1C RINT1 GH2 FIG4 TCF7L1-IT1 SLC6A6 ENSG00000236869 ENSG00000261029 ENSG00000269054 COPS8 LGALS3BP PFDN5 CAMK1 PEX5
GLI1 AL450992.1 NRG3 SLC45A1 ATP6V1D ZCCHC4 UBE2Q2 WTAP CDKN2A WDR6 WDR75 GAPDH MACROD1 AC018653.1 SNORD55 IMMT TAF10 ANKRD46 SEC1P ZBED8L MEPCE RPS3A ZNF594 TLN1 ENSG00000238290
SNX5 ARL14EP ARPC1A INCA1 AC133550.3 RNF216P1 MEIS2 UGGT1 Metazoa_SRP RPS17 MIPEP SF3A3 MIR1915 ENSG00000272172 ERH DDX51 SETD9 SIN3A MOSPD1 RANBP9 SCAND3 SNRPE CDIPTOSP TUFM SAMD4B
ZIC2 COX7A2 DEF8 ZKSCAN1 PNPLA6 ENSG00000253603 SUGT1-DT PSMD1 ARL2BP ENSG00000259164 RPL37A RNF227 LACTB2-AS1 EN2-DT CASP9 EXD1 LOC105370947 COMMD10 CCDC59 PEX1 ZNF445 MRPS2 SESN1 C15orf40 PRPSAP1
PARL SEMA4C CSH2 DAAM1 HARS1 SAAL1 HNRNPK ENSG00000260714 STOML2 TWSG1 ZFP62 EIF6 COPS7A HECW1 ZNF202 SLC35A1 ADRM1 PGBD1 ENSG00000272086 RTBDN NAV2 YTHDF2 ZKSCAN3 ZNF787 SNRPD1
SLC9A1 TMEM63B DUSP12 CMIP ERRFI1 ZNF692 SOX21 POLQ AXL ZNF502 MTURN RBM48 DYSF LRRC59 SMIM12 RRP8 ENSG00000255073 POLR1H MEAF6 ENSG00000233509 HROB EXTL3-AS1 MED4 PMS2 ZNF23
AC073314.1 GFRA1 UBE2Q2P7 NCOR2 IKBKG NIFK-AS1 TFB2M MDP1 RPS20 GGA1 R3HCC1 MAGI1 TNRC18 SCO1 FAM13C ZCWPW1 ENSG00000255966 FBXL5 ENSG00000260608 NKIRAS2 GFUS PCYOX1 CREB3 RAD1 ADPRM
CCT7 AC073316.1 SNORA50C RWDD3-DT ESYT1 SLC9A8 ZNF572 IER5 CLK3 RMC1 ZNF501 ENSG00000267676 TRAF6 ZFYVE21 B9D1 CERS2 RN7SL521P SYS1 ENSG00000245750 PARS2 POLR3C MRPS33 EIF5A CDKL5 RAG1
USP40 PRADC1 HBEGF LINC00863 BBIP1 CELSR2 XRCC3 THG1L CYTH2 FIRRM BRD7 DRC2 DDB1 STT3A LOC105379327 BYSL RPL30 LLGL1 DPH7 MPHOSPH6 IFT46 ATXN3 REX1BD KATNBL1 COPS8-DT
PEX12 ASB6 SNHG25 FAM89B RPL7L1 KIFC2 ZNF687 PGBD2 LRRC47 ENSG00000187172 WWTR1-AS1 PTMA BRWD3 THOC5 ENSG00000145391 TBP COL1A1 TRAM1 CRADD-AS1 MAPK7 ZNF768 AC022098.4 NECAP2 RPSAP31 GLUD1
ENSG00000279393 DIDO1 RNVU1-28 CEP120 TRIP11 ENSG00000260669 RNF216 ZNF594-DT TAF1B COA7 SCARNA16 PPAT LINC01285 COMMD5 RAB2B DNAJC16 SPHK2 SH3GL1 FIS1 AC128709.1 VPS4A SMIM2-AS1 AC011445.2 RPS14 EIF2S1
GPR35 AP001107.3 ZNF19 UBE2Q2P6 UPP2 RPS9 KMT2A SNORD104 SLC27A3 TP53I13 EEF1AKMT2 DBP ARVCF VRTN VAPA HES2 MPP2 ENSG00000255292 ZNF629 POMGNT2 GLI4 SOCS2 TINF2 DNAI4 ZSCAN26
TIMM8B MIR9-1HG AC009309.1 PPT1 ENSG00000272677 TCF25 CNTRL STK35 PAICS RANBP1 LINC01391 ADPRS RABGGTA BCS1L ANXA2 MIR4519 DUSP3 DDX46 ENHO ZBTB4 ZSCAN25 TRMT2A RPL36A-HNRNPH2 ENSG00000197182 ZNF44
ENSG00000278922 ENSG00000273217 RNU5B-1 CENPBD1P RPL31 MCIDAS METTL18 SCARNA2 GSN COQ2 RRN3 TBPL1 PIGO XTBD1 SEPHS1 EIF3G RNVU1-15 ENSG00000260572 ABCA1 CLASP1 SHOC2 SEPTIN1 ACTR6 METTL25 ENSG00000254779
AL356488.2 UQCR11 POLG2 RPS2 SMPD2 AL365436.2 SEC14L1 COPS9 ANP32B MGAT4A SEH1L ERVE-5 SRP68 SDHD ACACA CNOT12 STARD6 SURF4 MRPS31 RPL10 HARS2 MEF2D ENSG00000251396 RNU5F-1 RCAN1
ZSCAN9 G6PD PPIL6 CIB1 GNAS AP005273.1 MRTFA CERS6 EIF1 FAM89A WWTR1 ENSG00000280331 POLR1HASP ZNF250 SRRM3 NPW SERGEF COPS4 DMPK BMP4 CIPC TTC5 ENSG00000259215 SNHG20 PCNP
CIT GDPGP1 AARS2 ALG13 AP000781.1 RPS7 HYAL2 OTUD7A MIR1915HG DEPDC5 PISD BRIX1 PIK3R1 GMEB1 GLUD2 TBX18 TRIM41 SPIDR AC114956.3 CNOT8 ELAC2 POLR2J ZNF598 BFAR NLE1
HIF1AN MEGF9 LBHD1 POLR2J3-UPK3BL2 ENSG00000260735 FRS3 ENSG00000281311 RPL36A ARRDC3 ENSG00000206828 ZNF48 GOSR1 ATP5MJ ENSG00000186448 AP1S2 POMZP3 CTDSP1 AL354919.1 CACYBP EBF1 TRIM7 ENSG00000279584 ENSG00000226435 AHDC1 SHLD2
UST ACTB IMP4 ENSG00000229068 CELSR3 ATG101 ZNF670 AK9 ZNF148 ZNF623 ACVR1 RAB2A MRPS10 CDKN2C ZC3H10 KBTBD8 ZNF398 NHP2 TOMM22 AL137060.3 PSMB3 ZNF621 STKLD1 TWSG1-DT ENSG00000247324
ZNF496 ZFTRAF1 SNHG17 PCMTD2 PPP1R7 THOC1 SUGT1 NOC4L ENSG00000258658 RPS8 WDR7 OSBPL7 POM121C PIK3R4 PITPNA DNAJC7 TRIM36 ENSG00000261071 RBM25 PPM1L FUNDC1 MEGF8 POLR2C KDM3B SPTBN1
SNHG11 TSTD2 UBE2Q2P13 ENSG00000267059 NUTM2B-AS1 ETF1 RPL32P27 CRTAP SCAND3-AS1 IBA57-DT ENSG00000124593 ZNF425 EIF5B RPL23AP77 CDIPT ENSG00000251604 AC011815.1 TAB1 NIP7 RNPS1 SLC25A10 SOD2 AC006511.4 ZFP91 ZNF16
NDUFB7 MTERF1 FLNC PARN MGME1 TNPO2 IRF1 AL137802.2 MIR4638 ANKRD20A18P ENSG00000248275 RASGRP2 BZW2 GABBR1 PPIA AP3B2 RBM45 ARK2N AGFG1 ENSG00000226355 DHX8 CTTNBP2 MDM4 STX10 UBE2Q2P12
ENSG00000258539 TYW1B FNIP1 TMEM97 ENSG00000272523 RPL36 ENSG00000270607 GPATCH4 AC245052.1 ZNF696 ENSG00000262660 COPA IER2 SNORA78 EN2 ZNF252P GOT2 MIB2 FBRS UQCC3 AC008760.2 NOL7 SNX15 ZNF142 PAK4
MIR762HG ZNF692-DT ZSCAN23 HECTD1 NUTM2A-AS1 ENSG00000228350 RNU5A-1 SEPTIN2 RO60 TUFT1 HDAC6 ZSCAN21 ENSG00000241990 CCDC90B MIS18BP1 MADCAM1 HIBCH PROS1 FLT1 FZD9 ATOSB NEK4 ZFP3-DT CLNS1A CISD1
SMARCD1 ENSG00000234800 SCYL3 RPL37A-DT ATP5MC2 DAZAP2 ENSG00000280530 ENSG00000262879 RNFT2 SCAMP3 ARID2 SPRYD7 SNORD118 RFWD3 ZNF672 S100A10 ZSCAN16 ENSG00000257221 AC112236.2 ZNF311 MARS1 MNT ABCD4 BTK STK31
PCBP2 ENSG00000181135 SLC30A6-DT C11orf96 TRAF4 SLC27A1 PPP3R1 AC016738.1 ENSG00000215317 ENSG00000283299 EPB41L5 AC133552.5 METAP2 SYS1-DBNDD2 FAM228B ENSG00000263884 ING2 LMNA ENSG00000266885 AC100835.1 COG8 TOX4 AC139530.1 EFCAB14 MAGEA4
LPXN PSMB1 ARHGEF1 TBC1D12 STAG2 YPEL1 GSS ZKSCAN5 NR2C1 C18orf54 SF3B6 STT3A-AS1 MED20 ENSG00000228274 NCBP3 AC078909.1 ENSG00000252211 ENSG00000226819 GCDH MRPL14 SNAP47 ZFP3 ENSG00000255513 MRPL12 UBAC2
NCSTN MECR TXNL1 PPP2R3B RPL11 ZNF271P ZNF3 ENSG00000176700 MIR6853 SLC60A1 PRPF18 ZKSCAN8 ENSG00000188185 SNORD54 MIR22HG AC021016.3 MIR4530 NUCLEOLIN CHP1 LSR SBDSP1 FAM133B ZNF35 ENSG00000255198 TRIO
YLPM1 PIERCE1 ZNF394 TMEM267 NXT2 AL031600.2 FBRSL1 TKFC NCBP1 SSRP1 ATL2 AC073050.1 FNTA ILK DNAJB1 CEP57L1 TCF4 EGR1 CCDC9 ZNF22-AS1 NRP1 ETV6 PSMB7 GLO1 BCL7B
CRLF1 GOLPH3 PIANP CGN TBCCD1 SLC30A6 CILK1 RAB3A PLBD1 MDC1 TMPOP2 COA1 ENSG00000213904 UBXN6 NUP160 PSCA ENSG00000278013 XRN1 ENSG00000181222 CEBPA-DT EPCIP-AS1 VAV2 HOOK2 ZSCAN30 ENSG00000235214
JRK ARHGAP17 ENSG00000228624 RWDD3 SEM1 F11R AKAP9 ANKMY2 ZNF789 VMA22 ING2-DT PLBD1-AS1 EOLA2-DT ENDOG ENSG00000272438 PCBP1 PSMD6 ANKRD19P MED13L CUEDC2 ENSG00000237419 DDX18 RPL18 MALAT1 ZSCAN12
IBA57 ERCC1 ZCCHC24 UQCRC2 VASP ARRDC3-AS1 ZKSCAN4 RASGRP1 RAB6A CNST RNF115 DMTN CDCA8 PARD3B RBM17 UBE2Z ECH1 RPS27L ASH2L PAXBP1 TMED4
